Organism: Homo sapiens
Source: Harmonizome dataset GeneRIF Biological Term Annotations
Set type: biological term
Association: gene-biological term associations from literature-supported statements describing functions of genes
Measurement: association by literature curation

Genes (7):
- IL10 (interleukin 10)
- IL4R (interleukin 4 receptor)
- RHOA (ras homolog family member A)
- FOXP3 (forkhead box P3)
- SERPINB4 (serpin family B member 4)
- EGFR (epidermal growth factor receptor)
- IRAK4 (interleukin 1 receptor associated kinase 4)

Set: mites
